# CONOTRUNCAL HEART MALFORMATIONS (disorder)

Organism: Homo sapiens
Source: DisGeNET, all sources
Class: Disease or Syndrome

Score 0.3 or more (6):
NKX2-6, TBX1, NKX2-5, GATA6, GDF1, ZFPM2

Score 0.1 to 0.3 (4):
KCNJ4, SLC38A3, SLC22A10, LINC02570

Score below 0.1, mostly text-mined (3):
DGCR PTH TYMS

UMLS: C1857586
